Organism: Homo sapiens
Source: Enrichr library Rare Diseases AutoRIF Gene Lists
Set type: genes associated with a disease
Resource: https://amp.pharm.mssm.edu/geneshot/

Genes (47):
AKT1 ASL BMP2 BMPR1A BRAF BRCA1 BRCA2 C2 CDKN1B CHAD ERCC2 HRAS KIN KIT KRAS MAF MAPK1 MARS1 MINPP1 MLH1 MSH2 MTOR MUTYH MYC NF1
NRAS PI3 PIGA PKD1 PTEN RET RHEB SDHB SDHD SMAD4 SP2 STK11 TAGLN TEP1 TNF TSC1 TSC2 TTN UBE2L3 USF1 USF2 VHL

Set: Ruvalcaba syndrome
